# MCF7 Mitochondria Unclassified 30609389

Organism: Homo sapiens
Source: Enrichr library SubCell BarCode
Set type: proteins located in a subcellular compartment
Resource: http://www.subcellbarcode.org/

Genes (231):
TRMT10C, LONP1, COX7C, GLUD1, CARS2, ME2, ABAT, PNPT1, PDPR, PTCD2, NDUFA8, AASS, XPNPEP3, BCKDK, DES, POLDIP2, GTF2IRD1, FMC1, SUCLA2, SLC25A10, ABHD11, PDK1, TXN2, EPN3, TFB2M,
HARS2, WARS2, GTPBP3, DHRS2, FH, ACSS3, THNSL1, SCRIB, GCDH, TRMT61B, NUDT8, MCCC2, GRPEL2, ECI1, NDUFAF7, NIPSNAP2, MPDU1, MRPL14, ABHD3, TRMU, FASTKD1, ALKBH1, MTG2, NFS1, MT-ND4,
CS, C8orf82, GFM1, NUDT6, PMPCA, MT-CYB, NDUFV2, DHTKD1, AADAT, SLIRP, PPIF, SCCPDH, MACROD1, D2HGDH, ECH1, PTGR3, MTRF1L, ABHD10, AARS2, TRMT2B, HIP1, ISCA1, MLYCD, CDK5RAP1, CPS1,
VWA8, ISCU, MTHFD1L, FARS2, ERAL1, MTRES1, MMUT, CLPB, CSKMT, ARG2, FASTKD4, EPN2, LDHD, MTERF2, PNPLA4, RARS2, IARS2, ACSF3, DLD, EPB41L2, ALAS1, FAM185A, SLC25A52, MALSU1, RBFA,
C1QBP, MMAA, GUF1, HADH, ALDH4A1, SDHA, ALKBH7, NDUFC1, HSD17B8, FECH, IDH3G, LRPPRC, POLG2, PMPCB, SACK1H, LIAS, LMO7, PDSS1, TSFM, TFAM, SLC25A42, MPP2, BCAT2, MTIF2, MECR,
DELE1, AGMAT, TARS2, SSBP1, HDHD5, MRRF, MCCC1, ATPAF1, PDHB, BCKDHB, IDH3B, GPT2, LRRC1, BNIP3L, HSD17B7, DBT, GLS, ACAA2, MTFMT, TRAP1, DARS2, OAT, HSDL2, ACADM, DNLZ,
CBR4, HSCB, CHCHD4, AK4, GULP1, C1orf226, SPATA20, RANBP6, ACADL, PTGES2, ACSF2, SHMT2, ACADS, PDP1, NT5DC2, PC, ARHGEF3, DECR1, MDH2, CLPP, IDH3A, PDHA1, CMC2, RTN4IP1, KRT13,
QRSL1, MARS2, MTIF3, GATB, CHCHD1, NIPSNAP3A, PCK2, FDXR, HPDL, AIFM1, SUPV3L1, ACSS1, ACO2, OXNAD1, ACADVL, SPRYD4, ATPAF2, TACO1, HIBCH, L2HGDH, KRT3, NDUFA2, POLG, TST, LARS2,
PITRM1, EARS2, PCCA, NUDT19, BPHL, PTPN4, ISOC2, PDSS2, HSPE1, PDK2, FASTKD5, NT5DC3, MOCS1, ACOT9, NIPSNAP3B, KRT23, PYCR1, NDUFV3, SCGB2A1, METTL15, NIPSNAP1, SNTB2, GFM2, MIPEP, TMLHE,
NDUFAF5, CYP27B1, GTPBP6, PRDX3, NSUN3, TIMM10
